Disease: stomach carcinoma
Species: Xenopus tropicalis
Database: Alliance of Genome Resources disease annotations
Description: A stomach cancer that is located in the stomach.
Identifier: DOID:5517
Synonyms: cancer of the stomach; carcinoma of stomach; gastric carcinoma
Parent terms: is a stomach cancer; is a carcinoma
Child terms with annotated genes: gastric adenocarcinoma (49); gastric cardia carcinoma (2)
Evidence codes: IEA electronic annotation

Associated genes (54):
- atp6v1c1 (ATPase, H+ transporting, lysosomal 42kDa, V1 subunit C1): marker via orthology, IEA based on ATP6V1C1 (Hsa)
- bcl2l10 (BCL2 like 10): implicated via orthology, IEA based on BCL2L10 (Hsa)
- bcor (BCL6 corepressor): implicated via orthology, IEA based on BCOR (Hsa)
- birc5 (baculoviral IAP repeat containing 5): marker via orthology, IEA based on Birc5 (Rno)
- brca1 (breast cancer 1): marker via orthology, IEA based on BRCA1 (Hsa)
- cblb (Cbl proto-oncogene B, E3 ubiquitin protein ligase): marker via orthology, IEA based on CBLB (Hsa) | implicated via orthology, IEA based on CBLB (Hsa)
- cbx7 (chromobox 7): marker via orthology, IEA based on CBX7 (Hsa)
- ccnd2 (cyclin D2): marker via orthology, IEA based on CCND2 (Hsa) | implicated via orthology, IEA based on CCND2 (Hsa)
- cdkn1a (cyclin-dependent kinase inhibitor 1A): marker via orthology, IEA based on CDKN1A (Hsa)
- cxcl2 (C-X-C motif chemokine ligand 2): implicated via orthology, IEA based on CXCL8 (Hsa)
- cxcl8a (C-X-C motif chemokine ligand 8a gene 1): implicated via orthology, IEA based on CXCL8 (Hsa)
- cxcl8a.2 (C-X-C motif chemokine ligand 8a gene 2): implicated via orthology, IEA based on CXCL8 (Hsa)
- cxcl8b.2 (C-X-C motif chemokine ligand 8b gene 2): implicated via orthology, IEA based on CXCL8 (Hsa)
- erbb2 (erb-b2 receptor tyrosine kinase 2): marker via orthology, IEA based on ERBB2 (Hsa)
- erbb3 (erb-b2 receptor tyrosine kinase 3): marker via orthology, IEA based on ERBB3 (Hsa)
- erbb4 (erb-b2 receptor tyrosine kinase 4): marker via orthology, IEA based on ERBB4 (Hsa)
- fgfr2 (fibroblast growth factor receptor 2): implicated via orthology, IEA based on FGFR2 (Hsa)
- grb7 (growth factor receptor bound protein 7): marker via orthology, IEA based on GRB7 (Hsa)
- kdm4a (lysine (K)-specific demethylase 4A): marker via orthology, IEA based on KDM4A (Hsa)
- kdm4c (lysine (K)-specific demethylase 4C): marker via orthology, IEA based on KDM4C (Hsa)
- kdm5a (lysine demethylase 5A): marker via orthology, IEA based on KDM5A (Hsa)
- kmt2c (lysine methyltransferase 2C): marker via orthology, IEA based on KMT2C (Hsa)
- kras (KRAS proto-oncogene, GTPase): implicated via orthology, IEA based on KRAS (Hsa)
- letmd1 (LETM1 domain containing 1): marker via orthology, IEA based on LETMD1 (Hsa)
- LOC100490728 (major histocompatibility complex class I-related gene protein-like): marker via orthology, IEA based on AZGP1 (Hsa)
- mdc1 (mediator of DNA damage checkpoint 1): marker via orthology, IEA based on MDC1 (Hsa)
- mhc1-uaa (major histocompatibility complex, class I, UA alpha chain): marker via orthology, IEA based on AZGP1 (Hsa)
- mhc1-uba1.2 (major histocompatibility complex, class 1, UB alpha chain, subfamily 1, member 2): marker via orthology, IEA based on AZGP1 (Hsa)
- mhc1-uba12 (major histocompatibility complex, class 1, UB alpha chain, subfamily 12): marker via orthology, IEA based on AZGP1 (Hsa)
- mhc1-uba13 (major histocompatibility complex, class 1, UB alpha chain, subfamily 13, member 1): marker via orthology, IEA based on AZGP1 (Hsa)
- mhc1-uba13.3 (major histocompatibility complex, class 1, UB alpha chain, subfamily 13, member 3): marker via orthology, IEA based on AZGP1 (Hsa)
- mhc1-uba13.4 (major histocompatibility complex, class 1, UB alpha chain, subfamily 13, member 4): marker via orthology, IEA based on AZGP1 (Hsa)
- mhc1-uba16 (major histocompatibility complex, class 1, UB alpha chain, subfamily 16, member 1): marker via orthology, IEA based on AZGP1 (Hsa)
- mhc1-uba16.2 (major histocompatibility complex, class 1, UB alpha chain, subfamily 16 member 2): marker via orthology, IEA based on AZGP1 (Hsa)
- mhc1-uba16.3 (major histocompatibility complex, class 1, UB alpha chain, subfamily 16, member 3): marker via orthology, IEA based on AZGP1 (Hsa)
- mhc1-uba2.2 (major histocompatibility complex, class 1, UB alpha chain, subfamily 2, member 2): marker via orthology, IEA based on AZGP1 (Hsa)
- mhc1-uba4 (major histocompatibility complex, class 1, UB alpha chain, subfamily 4): marker via orthology, IEA based on AZGP1 (Hsa)
- mhc1-uba5 (major histocompatibility complex, class 1, UB alpha chain, subfamily 5): marker via orthology, IEA based on AZGP1 (Hsa)
- mhc1-uba6 (major histocompatibility complex, class 1, UB alpha chain, subfamily 6, member 1): marker via orthology, IEA based on AZGP1 (Hsa)
- mhc1-uba7.6 (major histocompatibility complex, class 1, UB alpha chain, subfamily 7, member 6): marker via orthology, IEA based on AZGP1 (Hsa)
- mhc1-uca (major histocompatibility complex, class 1, UC alpha chain): marker via orthology, IEA based on AZGP1 (Hsa)
- mhc1-uda (major histocompatibility complex, class 1, UD alpha chain): marker via orthology, IEA based on AZGP1 (Hsa)
- mmp1 (matrix metallopeptidase 1): marker via orthology, IEA based on MMP1 (Hsa)
- mmp2 (matrix metallopeptidase 2): marker via orthology, IEA based on Mmp2 (Rno)
- mmp9.2 (matrix metallopeptidase 9 gene 2): marker via orthology, IEA based on Mmp9 (Rno)
- mre11 (MRE11 homolog, double strand break repair nuclease): implicated via orthology, IEA based on MRE11 (Hsa)
- mutyh (mutY DNA glycosylase): implicated via orthology, IEA based on MUTYH (Hsa)
- parp1 (poly(ADP-ribose) polymerase 1): implicated via orthology, IEA based on PARP1 (Hsa)
- rnf43 (ring finger protein 43): implicated via orthology, IEA based on RNF43 (Hsa) | marker via orthology, IEA based on RNF43 (Hsa)
- slc3a2 (solute carrier family 3 (amino acid transporter heavy chain), member 2): marker via orthology, IEA based on SLC3A2 (Hsa)
- sparc (secreted protein, acidic, cysteine-rich (osteonectin)): marker via orthology, IEA based on Sparc (Rno)
- spint1 (serine peptidase inhibitor, Kunitz type 1): marker via orthology, IEA based on SPINT1 (Hsa)
- xpo1 (exportin 1): marker via orthology, IEA based on XPO1 (Hsa)
- xrcc1 (X-ray repair complementing defective repair in Chinese hamster cells 1): implicated via orthology, IEA based on XRCC1 (Hsa)

Further genes annotated to more specific terms (46):
alb, alx4, amigo2, apc, apoc1, arid1a, cat, cat.2, cat.3, cd44, cdh1, cdh3, cdk12, gli1, gpx1, gpx4, hnrnpa0, il1b, il6, irf1, itgb1, itgb2, itgb3, itgb5, itgb6,
kmt2d, LOC105946938, map2k4, mapk14, mhc2-daa, plce1, pmepa1, pole, ptpn13, ptpra, ptprz1, rac1, rnaset2, rtel1, slc7a5, smo, stat1, stat5b, stat6, tp53, ubr5
